Interferon alpha (IFNA)
Therapeutic Target Database, successful target

Synonyms: IFN-A
Function: Produced by macrophages, IFN-alpha have antiviral activities. Interferon stimulates the production of two enzymes: a protein kinase and an oligoadenylate synthetase.

Drugs by highest clinical status
Approved: Interferon alfa-n3 (modulator); Alfaferone (modulator)
Phase 3: P1101
Phase 2: Human interferon alpha oral (modulator); IFN-alpha (modulator); Rontalizumab; Interferon-alpha lozenge (modulator)
Phase 1/2: IFN alpha kinoid (modulator)
Phase 1: AGS-009; Ad-IFN-alpha (modulator); NG-641
Discontinued in Phase 2: PEG-Infergen (modulator)
Terminated: Gene therapy, IFN-alpha (modulator); R-7025 (modulator)
